Organism: Homo sapiens
Source: Enrichr library Jensen TISSUES
Set type: genes or proteins expressed in a tissue or cell type
Resource: http://tissues.jensenlab.org/

Genes (12):
- CER1 (cerberus 1, DAN family BMP antagonist)
- UGCG (UDP-glucose ceramide glucosyltransferase)
- ESF1 (ESF1 nucleolar pre-rRNA processing protein)
- CTSV (cathepsin V)
- CERS3 (ceramide synthase 3)
- DNASE1L2 (deoxyribonuclease 1 like 2)
- SKIDA1 (SKI/DACH domain containing 1)
- SPTLC2 (serine palmitoyltransferase long chain base subunit 2)
- STRIP1 (striatin interacting protein 1)
- SPINK9 (serine peptidase inhibitor Kazal type 9)
- SPINK6 (serine peptidase inhibitor Kazal type 6)
- KLK13 (kallikrein related peptidase 13)

Gene set: Stratum_corneum
